# positive regulation of leukotriene production involved in inflammatory response

Organism: Sus scrofa
Source: Gene Ontology annotations
Aspect: biological process
Evidence codes: IEA electronic annotation

Any process that increases the rate, frequency or extent of the synthesis or release of any leukotriene following a stimulus as part of an inflammatory response.

Genes annotated directly (1):
- SERPINE1 (serpin family E member 1): involved in, IEA

Identifier: GO:0035491
Parent terms: is a regulation of leukotriene production involved in inflammatory response; is a positive regulation of inflammatory response; is a positive regulation of multicellular organismal process
Regulates: positively regulates leukotriene production involved in inflammatory response
